Organism: Homo sapiens
Source: DrugCentral

Targets (11):
- CHRM5 (cholinergic receptor muscarinic 5): pKi 7.85; gpcr
- CYP2C19 (cytochrome P450 family 2 subfamily C member 19): pIC50 6.222; enzyme
- CHRM3 (cholinergic receptor muscarinic 3): antagonist; mechanism of action; pKi 9.11; gpcr
- CHRM1 (cholinergic receptor muscarinic 1): antagonist; mechanism of action; pKi 9; gpcr
- HTR2B (5-hydroxytryptamine receptor 2B): pKi 6.298; gpcr
- SLC6A2 (solute carrier family 6 member 2): pKi 5.589; transporter
- SIGMAR1 (sigma receptor chaperone 1): pKi 7.991; membrane receptor
- DRD3 (dopamine receptor D3): pKi 6.837; gpcr
- CHRM4 (cholinergic receptor muscarinic 4): pKi 8.44; gpcr
- CHRM2 (cholinergic receptor muscarinic 2): antagonist; pKi 8.09; gpcr
- SLC6A3 (solute carrier family 6 member 3): pKi 7.168; transporter

Compound: oxybutynin
